Organism: Rattus norvegicus
Source: Gene Ontology annotations
Aspect: molecular function
Evidence codes: IBA biological aspect of ancestor; IDA direct assay; IEA electronic annotation; ISO sequence orthology

Genes annotated directly (1):
- Ptgr1 (prostaglandin reductase 1): enables, IDA PMID:11524419; IBA; IEA; ISO

GO term: 2-alkenal reductase (NADPH) activity
Catalysis of the reaction: n-alkanal + NADP+ = alk-2-enal + NADPH + H+.
Identifier: GO:0035798
Synonyms: NADPH:2-alkenal alpha,beta-hydrogenase activity
Parent terms: is a 2-alkenal reductase [NAD(P)H] activity
